cellular response to polyamine macromolecule
Rattus norvegicus, Gene Ontology annotations

Any process that results in a change in state or activity of a cell (in terms of movement, secretion, enzyme production, gene expression, etc.) as a result of a polyamine macromolecule stimulus.

Identifier: GO:1904584
Synonyms: cellular response to polyamine; cellular response to polyamines
Parent terms: is a cellular response to nitrogen compound; is a response to polyamine macromolecule
Aspect: biological process
Evidence codes: IDA direct assay; IEP expression pattern

Genes annotated directly (6):
- Celf1 (CUGBP, Elav-like family member 1): involved in, IEP PMID:21737690
- Oaz1 (ornithine decarboxylase antizyme 1): involved in, IDA PMID:8166639
- Cdk4 (cyclin-dependent kinase 4): involved in, IEP PMID:21737690
- Tp53 (tumor protein p53): involved in, IEP PMID:11502571
- Mir222 (microRNA 222): involved in, IEP PMID:21737690
- Jund (JunD proto-oncogene, AP-1 transcription factor subunit): involved in, IEP PMID:12198703
